HIP1R (Homo sapiens): relations recorded in curated interaction databases

HIP1R interacts with ACTA1 (DIP) [PMID 10581178]; ACTB (IntAct/BioGRID) [PMID 11889126, 16415883, 26496610]; AP1B1 (IntAct/BioGRID) [PMID 28514442]; AP2B1 (BioGRID) [PMID 34079125]; APLNR (IntAct/BioGRID) [PMID 28514442, 33961781]; AQP3 (BioGRID) [PMID 33961781]; B3GAT1 (BioGRID) [PMID 34079125]; BCAR1 (BioGRID) [PMID 33001583]; BOP1 (BioGRID) [PMID 25825154]; BSND (BioGRID) [PMID 33961781]; C10orf88 (BioGRID) [PMID 33961781]; C19orf38 (BioGRID) [PMID 33961781]; CAPZA2 (IntAct/BioGRID) [PMID 26496610]; CCNF (BioGRID) [PMID 36114006]; CCR1 (BioGRID) [PMID 33961781]; CD274 (IntAct/BioGRID) [PMID 26186194, 28514442, 33961781]; CD40 (BioGRID) [PMID 33961781]; CD70 (IntAct/BioGRID) [PMID 28514442, 33961781]; CD81 (IntAct) [PMID 26212323]; CDC5L (IntAct/BioGRID) [PMID 20467437]; CDHR2 (BioGRID) [PMID 33961781]; CEP41 (BioGRID) [PMID 26344197]; CFTR (IntAct) [PMID 36012204]; CLEC16A (BioGRID) [PMID 36538041]; CLTA (BioGRID) [PMID 31672988, 34079125, 35271311].
HIP1R interacts with CLTB (IntAct/BioGRID) [PMID 15533941, 26496610, 31672988, 34079125]; CLTC (IntAct/BioGRID) [PMID 11889126, 26496610]; CMTM8 (BioGRID) [PMID 33961781]; COMTD1 (IntAct/BioGRID) [PMID 26186194, 28514442, 33961781]; CRKL (BioGRID) [PMID 26344197]; CYB5B (BioGRID) [PMID 33961781]; DIRAS3 (BioGRID) [PMID 34079125]; DIS3 (BioGRID) [PMID 35831314]; EPHA1 (IntAct/BioGRID) [PMID 28514442, 33961781]; EPN1 (BioGRID) [PMID 29362354]; ESR1 (IntAct/BioGRID) [PMID 31527615, 34591612]; ESR2 (BioGRID) [PMID 29509190]; EWSR1 (BioGRID) [PMID 26344197]; FAM234B (IntAct/BioGRID) [PMID 28514442, 33961781]; FFAR1 (BioGRID) [PMID 33961781]; FN1 (BioGRID) [PMID 19738201]; FPR1 (BioGRID) [PMID 33961781]; GAK (IntAct/BioGRID) [PMID 26496610, 28514442, 33961781]; GART (BioGRID) [PMID 26344197]; GJD3 (BioGRID) [PMID 34079125]; GLS2 (BioGRID) [PMID 33961781]; GNB2 (BioGRID) [PMID 37689310]; GPR182 (BioGRID) [PMID 33961781]; GTSE1 (IntAct/BioGRID) [PMID 26496610]; GYPA (BioGRID) [PMID 33961781].
HIP1R interacts with HIP1 (BIND/IntAct/BioGRID) [PMID 11063258, 11889126, 28514442, 33961781, 35271311]; HSPA1A (BioGRID) [PMID 32687490]; HSPA1B (BioGRID) [PMID 32687490]; HSPA7 (BioGRID) [PMID 32687490]; IL13RA2 (IntAct/BioGRID) [PMID 28514442, 33961781]; IRF2BP1 (BioGRID) [PMID 26344197]; ITGA4 (BioGRID) [PMID 22623428]; KLC3 (BioGRID) [PMID 33961781]; LAMTOR1 (BioGRID) [PMID 34079125]; LDLRAD1 (BioGRID) [PMID 33961781]; LIMA1 (IntAct/BioGRID) [PMID 26496610]; LRFN4 (IntAct/BioGRID) [PMID 28514442, 33961781]; LRRC25 (BioGRID) [PMID 33961781]; LYPD3 (IntAct/BioGRID) [PMID 26186194, 28514442]; MAP2K3 (BioGRID) [PMID 35831314]; MCCC1 (BioGRID) [PMID 35831314]; MFSD4A (IntAct/BioGRID) [PMID 28514442, 33961781]; MGARP (BioGRID) [PMID 33961781]; MTMR6 (BioGRID) [PMID 26344197]; MYC (BioGRID) [PMID 29467282]; MYH9 (IntAct/BioGRID) [PMID 26496610]; MYO19 (IntAct/BioGRID) [PMID 26496610]; NDC80 (IntAct/BioGRID) [PMID 32296183, 33961781, 34079125]; NDRG1 (BioGRID) [PMID 26344197]; NTRK1 (BioGRID) [PMID 25921289].
HIP1R interacts with OCIAD1 (BioGRID) [PMID 33961781]; PCNT (BioGRID) [PMID 34079125]; PDGFRB (BioGRID) [PMID 33961781]; PHF11 (BioGRID) [PMID 33961781]; PICALM (IntAct/BioGRID) [PMID 22939629, 26344197, 26496610]; PLEKHA4 (BioGRID) [PMID 31091453]; PPM1A (IntAct/BioGRID) [PMID 28514442, 33961781]; PPM1B (IntAct/BioGRID) [PMID 28514442, 33961781]; PPP2R2B (BioGRID) [PMID 33961781]; PSPC1 (BioGRID) [PMID 26344197]; PTH2R (BioGRID) [PMID 33961781]; RALBP1 (IntAct/BioGRID) [PMID 28514442, 33961781]; RC3H1 (BioGRID) [PMID 35831314]; REPS1 (IntAct/BioGRID) [PMID 28514442, 33961781]; RHOB (BioGRID) [PMID 31871319, 34079125]; RHOF (BioGRID) [PMID 31871319]; RTRAF (BioGRID) [PMID 26344197]; SARS1 (BioGRID) [PMID 26344197]; SCN2B (IntAct/BioGRID) [PMID 26186194, 28514442, 33961781]; SDC2 (BioGRID) [PMID 33961781]; SFPQ (IntAct/BioGRID) [PMID 28514442, 33961781]; SGCA (BioGRID) [PMID 33961781]; SH3KBP1 (BioGRID) [PMID 15090612]; SLC15A1 (IntAct/BioGRID) [PMID 28514442]; SLC18A2 (BioGRID) [PMID 33961781].
HIP1R interacts with SLC1A1 (BioGRID) [PMID 33961781]; SLC22A2 (BioGRID) [PMID 33961781]; SLC2A9 (BioGRID) [PMID 33961781]; SLC39A9 (IntAct/BioGRID) [PMID 28514442, 33961781]; SMAD4 (BioGRID) [PMID 31932471]; SMC1A (BioGRID) [PMID 31010829]; SMC3 (BioGRID) [PMID 31010829]; SNW1 (IntAct/BioGRID) [PMID 20467437]; SOX2 (BioGRID) [PMID 34732716]; SSUH2 (BioGRID) [PMID 33961781]; STAG2 (BioGRID) [PMID 31010829]; STAMBPL1 (IntAct/BioGRID) [PMID 28514442, 33961781]; STX17 (BioGRID) [PMID 33961781]; STX7 (BioGRID) [PMID 34079125]; SYP (BioGRID) [PMID 33961781]; TACSTD2 (BioGRID) [PMID 33961781]; TATDN1 (BioGRID) [PMID 26344197]; TEX29 (IntAct/BioGRID) [PMID 26186194, 28514442, 33961781]; TFIP11 (IntAct/BioGRID) [PMID 32296183]; TMEM150A (BioGRID) [PMID 33961781]; TMEM171 (BioGRID) [PMID 26186194, 33961781]; TOP3B (BioGRID) [PMID 35748872]; TRAF4 (BioGRID) [PMID 26344197]; TRIM25 (BioGRID) [PMID 29117863]; TRIM27 (IntAct/BioGRID) [PMID 32296183].
HIP1R interacts with TRIM67 (BioGRID) [PMID 36215168]; TSG101 (BioGRID) [PMID 26344197]; TUFM (BioGRID) [PMID 26344197]; TYROBP (BioGRID) [PMID 33961781]; UBA1 (IntAct) [PMID 25260751]; UBC (BioGRID) [PMID 34821552]; UBE2D2 (BioGRID) [PMID 33961781]; UBE2N (IntAct) [PMID 25260751]; UBE2V1 (IntAct) [PMID 25260751]; UPK1A (BioGRID) [PMID 33961781]; VCAM1 (IntAct/BioGRID) [PMID 19738201, 22623428]; VCP (BioGRID) [PMID 23383273]; VPS28 (BioGRID) [PMID 26344197]; WARS1 (BioGRID) [PMID 26344197]; WDR5 (BioGRID) [PMID 33022573]; WNK3 (IntAct/BioGRID) [PMID 32707033]; YTHDC1 (BioGRID) [PMID 34048709]; ZC3H18 (BioGRID) [PMID 29298432]; ZRANB1 (BioGRID) [PMID 35944360].
HIP1R is in a complex with CTTN (CORUM) [PMID 17318189].